GO term: negative regulation of T cell activation via T cell receptor contact with antigen bound to MHC molecule on antigen presenting cell
Species: Homo sapiens
Database: Gene Ontology annotations
Description: Any process that stops, prevents or reduces the frequency, rate or extent of T cell activation via T cell receptor contact with antigen bound to MHC molecule on antigen presenting cell.
Identifier: GO:2001189
Synonyms: negative regulation of T lymphocyte activation via T cell receptor contact with antigen bound to MHC molecule on antigen presenting cell; negative regulation of T-cell activation via T cell receptor contact with antigen bound to MHC molecule on antigen presenting cell; negative regulation of T-lymphocyte activation via T cell receptor contact with antigen bound to MHC molecule on antigen presenting cell
Parent terms: is a negative regulation of immune effector process; is a negative regulation of immune response; is a negative regulation of T cell activation; is a regulation of T cell activation via T cell receptor contact with antigen bound to MHC molecule on antigen presenting cell
Regulates: negatively regulates T cell activation via T cell receptor contact with antigen bound to MHC molecule on antigen presenting cell
Aspect: biological process
Evidence codes: IDA direct assay; ISS sequence or structural similarity

Genes annotated directly (3):
- HAVCR2 (hepatitis A virus cellular receptor 2): involved in, IDA PMID:26492563
- LGALS3 (galectin 3): involved in, ISS PMID:19706535
- LILRB1 (leukocyte immunoglobulin like receptor B1): involved in, IDA PMID:18094328
